Organism: Homo sapiens
Source: Enrichr library Rare Diseases GeneRIF ARCHS4 Predictions
Set type: genes associated with a disease
Resource: https://www.ncbi.nlm.nih.gov/gene/about-generif

Genes (200):
PTX3, MTF1, ARHGAP31, ITGB5, GPC1, CDC42EP2, FN1, SLC17A8, LASP1, ADAM9, METRNL, MYADM, IL4, RCN3, FBLN2, VASN, MYOF, MGAT1, COL1A2, DIP2C-AS1, ENG, PLEKHO2, ZYX, EFEMP2, LMNA,
ITGB1, HTRA3, DKK3, LOXL1, CD81, TNFRSF1A, SPOCD1, EVC, COL1A1, SLC15A3, PPP1R18, MXRA8, TNFRSF11B, PSAP, ADAMTS2, MRGPRF, THBS1, PCOLCE, DRAM1, NT5E, LAMB2, MAN2B2, GREM1, TATDN1P1, RP11-565J7.1,
COPZ2, NDST1, MYO1C, APLP2, LOXL2, MAPKAPK2, CD248, TLN1, LAMC1, MMP14, COL4A2, LRP1, BCL3, SCARF2, SPARC, IER3, PIP5K1C, LRRC32, CKAP4, CUEDC1, JCAD, ZBTB4, COL6A1, EMILIN1, MMP2,
NKAIN2, PXDC1, DAB2, ATP2B4, GAS6, PFKFB3, ZC3H12A, RAPH1, ACTN1, SSC5D, EXT1, ANXA5, DNASE1L1, PLXND1, FSTL1, HSPG2, VEGFC, BMP1, NUCB1, GNS, TMEM127, EHD1, TRAV26-2, COL6A2, POFUT2,
EPAS1, PLEKHM2, DSEL, IL5, CRIM1, TGFB1I1, SLC12A4, WDR1, SSX13P, CAPN2, MYL9, CEBPB, CYB5R3, NTN4, CCN1, RND3, FRMD6, LVRN, PLXNB2, TRIOBP, COL5A1, TNFAIP2, FURIN, MVP, FBLN5,
FOSL2, LAMP1, TWIST2, LOX, SLC39A13, PDCD1LG2, ADGRA2, MYH9, PDLIM7, TGFB1, TMEM184B, PVR, CCR8, TIMP2, PDGFRB, NIBAN2, SPSB1, AP000857.2, TNS3, ADM, TNIP1, CD151, WNT5B, PNPLA6, SIRPA,
MRC2, RP11-474L23.3, SYDE1, TPM4, IGFBP4, PARVA, TAGLN, SBNO2, DAPK3, UBTD1, CCN2, LTBP2, GAA, RAB11FIP5, PALM2AKAP2, CLCF1, FBN1, LRP10, TRAM2, TRIM8, TMBIM1, IGFBP6, FAM20C, AIMP1P1, CTSZ,
FLNA, TFE3, GRN, RRAS, VIM, PLOD1, ITGA5, EHD2, SRPX, SLC16A3, GNAI2, SELENON, LGALS1, CREB3L1, HEG1, LAMA4, FKBP9, SDF4, CAVIN1, DDR2, SPHK1, TSPAN4, PXDN, CHPF2, PPARD

Set: Prurigo nodularis
